GO term: cytoplasmic dynein complex
Species: Macaca mulatta
Database: Gene Ontology annotations
Description: Any dynein complex with a homodimeric dynein heavy chain core that catalyzes movement along a microtubule. Cytoplasmic dynein complexes participate in many cytoplasmic transport activities in eukaryotes, such as mRNA localization, intermediate filament transport, nuclear envelope breakdown, apoptosis, transport of centrosomal proteins, mitotic spindle assembly, virus transport, kinetochore functions, and movement of signaling and spindle checkpoint proteins. Some complexes participate in intraflagellar transport. Subunits associated with the dynein heavy chain mediate association between dynein heavy chain and cargoes, and may include light chains and light intermediate chains.
Identifier: GO:0005868
Parent terms: is a dynein complex
Aspect: cellular component
Evidence codes: IBA biological aspect of ancestor; IEA electronic annotation

Genes annotated directly (5):
- DYNLT2 (dynein light chain Tctex-type 2): part of, IBA
- DYNLT4 (dynein light chain Tctex-type 4): part of, IBA
- DYNLT5 (dynein light chain Tctex-type family member 5): part of, IBA
- SNX4 (sorting nexin 4): part of, IEA
- TPR (translocated promoter region, nuclear basket protein): part of, IEA

Genes annotated directly: part of, IEA; IBA (10):
DYNC1H1 DYNC1I1 DYNC1I2 DYNC1LI1 DYNC1LI2 DYNC2H1 DYNC2I2 DYNC2LI1 DYNLRB1 DYNLRB2

Genes annotated directly: part of, IBA; IEA (6):
DYNLT2B, DYNLL1, DYNLT1, DYNLT3, DYNLL2, DYNC2I1
